Organism: Homo sapiens
Source: Enrichr library PFOCR Pathways 2023
Set type: genes read from a pathway figure of a published paper
Resource: https://pfocr.wikipathways.org/

Genes (9):
IGF1 MLST8 MTOR PDK1 PTEN RHEB RICTOR TSC1 TSC2

Gene set: PMC6322655 F1
Study: PMC6322655
